PMC6013423-41598 2018 27711 MOESM1 ESM.xls-Down-Regulated-Gene Symbol
Homo sapiens, Enrichr library Rummagene signatures

Study: PMC6013423
Set type: gene sets mined from supplementary tables of open-access papers
Resource: https://rummagene.com/

Labelled down (1638):
AAK1, AAMDC, ABCA1, ABCA6, ABCD2, ABCF2, ABCF2-H2BK1, ABCF3, ABHD11, ABI3BP, ACAD11, ACADM, ACBD5, ACLY, ACOT11, ACOX3, ACR, ACSBG1, ACSL4, ACSL5, ACSM1, ACSM3, ACTA2, ACTR2, ADAM12,
ADAM22, ADAMTS13, ADAMTS15, ADAMTS6, ADAMTSL3, ADARB1, ADGRB1, ADGRG2, ADGRG4, ADGRL4, ADH1A, ADH1B, ADH1C, ADNP2, ADO, ADRB3, AFF4, AGAP3, AGGF1, AGO1, AGPAT4, AGPAT5, AHCY, AHCYL1, AIFM1,
AK2, AKAP11, AKAP14, AKAP9, AKIRIN1, AKNAD1, AKR1E2, ALDH3A1, ALOX15, ALOXE3, ALPG, ALPI, ALPP, ALX4, AMELX, AMELY, AMMECR1, AMT, ANK1, ANK2, ANKHD1, ANKHD1-EIF4EBP3, ANKS3, ANXA10, AP1S1,
AP2B1, AP3D1, APBB2, APC, APC2, APCS, APLN, APOLD1, ARFIP1, ARHGAP20, ARHGAP29, ARHGAP33, ARHGEF15, ARID1B, ARID3B, ARID5B, ARL1, ARL2BP, ARL4D, ARL6IP5, ARMC12, ARMCX1, ARPC2, ARR3, ARRDC4,
ARSB, ART4, AS3MT, ASAP2, ASAP3, ASB17, ASCC2, ASF1A, ASIC4, ASIP, ASPA, ASPH, ASXL1, ASXL2, ATAT1, ATF2, ATG4C, ATP10B, ATP13A5, ATP1B2, ATP2B4, ATP2C1, ATP5MK, ATP5PD, ATP6V0A4,
ATP6V0E1, ATP6V1C2, ATP6V1G1, ATP6V1G3, ATP7A, ATP8A1, ATP8B1, ATP8B2, ATP8B4, ATR, ATRX, AVPI1, AXDND1, BAAT, BANK1, BAP1, BAZ1B, BCAN, BCAP29, BCL7B, BCL9, BEND7, BLTP3A, BMP1, BOD1,
BOD1L2, BORCS8-MEF2B, BPIFC, BPTF, BRAF, BRAP, BRD1, BRIX1, BRME1, BRMS1, BRMS1L, BRWD1, BTF3L4, BTK, BUB1, BUB1B, C1QTNF7, C3, C5, C8A, CA2, CA5A, CAAP1, CABP4, CACNG3,
CADM2, CADM3, CALM2, CAMK2N2, CANX, CAPN9, CAPZA3, CARD14, CASD1, CASP8, CASQ1, CBFB, CBLN1, CBLN3, CCDC121, CCDC127, CCDC169-SOHLH2, CCDC18, CCDC181, CCDC34, CCDC39, CCDC43, CCDC50, CCDC59, CCDC66,
CCDC7, CCDC73, CCDC88A, CCL11, CCL13, CCL2, CCL4, CCL4L1, CCL4L2, CCL8, CCND2, CCNY, CCSAP, CCT6A, CCT8, CD19, CD276, CD3G, CD93, CDC40, CDH1, CDH10, CDH15, CDK11A, CDK11B,
CDK9, CDS2, CEACAM21, CEMIP, CENPP, CENPQ, CEP170B, CEP350, CEP83, CEP85L, CETN1, CFAP36, CFDP1, CFH, CFL1, CFL2, CFTR, CHCHD3, CHCT1, CHD8, CHD9, CHEK2, CHRM5, CHST5, CHST6,
CHURC1-FNTB, CIAO2A, CKAP4, CLCA1, CLCN2, CLCN5, CLCN6, CLEC10A, CLEC1A, CLEC1B, CLEC3A, CLEC4E, CLP1, CLPB, CLRN1, CMYA5, CNBP, CNOT8, CNPY3, CNTFR, CNTLN, CNTRL, COL10A1, COL23A1, COL8A1,
COMMD2, COMMD4, COMMD7, COMMD9, COPA, COQ10B, COQ6, CORO1A, COX15, CPA4, CPB1, CPN2, CRAMP1, CRAT, CRB3, CRBN, CRELD1, CRISP2, CRK, CRLF3, CROCC, CROT, CRYAB, CRYBA1, CSF2RB,
CSMD2, CSN3, CSNK1A1, CSNK2A2, CSRNP3, CTBP1, CTC1, CTDSPL2, CTIF, CTNNBL1, CTSD, CUL3, CUZD1, CXCL1, CXCL11, CXCL13, CXCL2, CXCL3, CYB5R4, CYFIP1, CYP11A1, CYP2A13, CYP2A6, CYP2A7, CYP2F1,
CYP2F2P, CYP3A5, CYP46A1, CYP4X1, CYSLTR1, CYTIP, DBNDD1, DBNDD2, DCAF8L1, DCAF8L2, DCK, DCUN1D1, DCUN1D4, DDHD2, DDX27, DDX55, DEFA5, DEFB118, DENND11, DEPP1, DESI2, DEUP1, DFFB, DGAT2, DHCR24,
DHFR, DHFR2, DHRS3, DHX9, DIPK2B, DISP3, DLG3, DMRT2, DNAAF2, DNAH1, DNAH2, DNAI3, DNAJC9, DNASE1L1, DNPEP, DOCK1, DPH7, DPT, DQX1, DRC2, DSE, DTWD1, DTX3L, DUSP16, DUSP4,
DUSP5, DYDC2, DYM, DYNC1H1, DYNLL1, DYNLT3, DZANK1, E2F5, EAPP, ECE1, ECHDC2, EDA2R, EEF1B2, EFEMP2, EFHD1, EGFR, EGR2, EHBP1, EHD3, EHF, EHMT2, EIF2AK1, EIF3E, EIF4EBP2, ELF2,
ELK4, ELOC, ELOVL4, EML5, ENDOG, ENOX2, EPB41L2, EPGN, EPHB6, EPN3, ERBB3, ERBIN, ERCC8, EREG, ERMAP, ERMP1, ERP27, ESR1, ETF1, ETS1, ETV1, EVC, EXD2, EXOG, EZH2,
F10, F11R, F5, F7, F8, F9, FABP2, FAF1, FAM114A1, FAM117B, FAM120B, FAM124A, FAM135A, FAM156A, FAM156B, FAM204A, FAM20B, FAM32A, FAM53A, FAM78A, FAM8A1, FANCD2, FANCI, FAP, FAT3,
FBXL2, FBXL22, FBXO22, FBXO25, FBXO28, FBXO45, FBXO8, FCHO2, FCRL2, FCRL3, FCRL5, FDPS, FEM1C, FGF1, FGF12, FGF16, FGF2, FGF4, FGL2, FHIP2A, FIGNL1, FITM2, FKBP3, FKBP7, FKTN,
FMOD, FNTA, FNTB, FOLH1, FOLH1B, FOXD4, FOXD4L1, FOXD4L3, FOXD4L4, FOXD4L5, FOXD4L6, FOXM1, FOXN1, FOXP1, FOXP2, FRAS1, FSIP2, FSTL1, FUCA1, FUT9, FXR1, FYRD1, FZD3, G0S2, G6PD,
GAB2, GAB4, GABPA, GABRB1, GABRB2, GABRR2, GAL3ST1, GALK2, GAR1, GARIN2, GAS2L1, GAS2L3, GAST, GATM, GCK, GCNT2, GDI1, GFRA3, GFRA4, GGA2, GGA3, GHITM, GIMAP8, GIN1, GINS1,
GJA3, GJE1, GLOD4, GLRA1, GLRA2, GLYAT, GMNN, GNA11, GNAZ, GNG3, GNG5, GNG5B, GNL3L, GNPNAT1, GPA33, GPC1, GPHN, GPLD1, GPN1, GPR137, GPR160, GPR173, GPRASP1, GPT2, GPX6,
GRHPR, GRIA3, GRIK1, GRK4, GRM1, GSKIP, GSTM3, GSTM4, GSTO1, GTF2E2, GTF3C3, GTPBP2, GYS1, H2AC4, H2AC8, HACD1, HACD3, HACL2, HADH, HAL, HARS2, HAUS5, HAUS6, HAVCR1, HBB,
HBD, HCK, HDAC2, HEBP1, HECTD3, HERC1, HERC2, HEYL, HFE, HFM1, HGSNAT, HLA-DRB1, HLA-DRB3, HLA-DRB4, HLA-DRB5, HMBS, HMCES, HMCN1, HMGCLL1, HMGN1, HMGN2, HMGN5, HNRNPA1, HNRNPA1L2, HNRNPA1L3,
HNRNPA3, HNRNPH1, HOOK2, HOXA11, HOXA4, HOXD11, HOXD3, HOXD9, HP1BP3, HPF1, HPRT1, HRG, HS1BP3, HS2ST1, HSCB, HSF4, HSH2D, HSP90AB1, HSP90AB3P, HSPA1B, HSPA4L, HSPA9, HSPD1, HTR4, HTRA4,
ICA1L, ID1, IFNA1, IFNA10, IFNA13, IFNA14, IFNA16, IFNA17, IFNA2, IFNA21, IFNA4, IFNA5, IFNA6, IFNA7, IFNA8, IFNAR2, IFNGR1, IFNK, IFNL1, IFNL2, IFNL3, IFT57, IFT81, IGF1, IGF2,
IGF2BP2, IGSF1, IHO1, IL17A, IL1RAP, IL1RN, IL25, IL2RA, IL6, ILK, IMPACT, IMPDH1, ING1, ING5, INPP4B, INPP5B, INTS14, INTS15, INTU, IP6K3, IPO8, IQCF1, IQCH, IQGAP3, IRAG2,
IRF6, IRF9, IRGC, IRS1, ISCU, ISLR, ISOC1, ITGA7, ITGAV, ITGB3, ITGB3BP, ITGB6, ITIH4, ITPRID2, JADE2, JAGN1, JMJD1C, KANK1, KBTBD3, KBTBD7, KCNA2, KCNJ16, KCNJ6, KCNMB1, KCTD12,
KCTD15, KCTD7, KDF1, KDM3A, KDM4C, KIAA0040, KIAA0513, KIAA0825, KIAA1191, KIF15, KIF18A, KIFC2, KIR2DL1, KIR2DL2, KIR2DL3, KIR2DL4, KIR2DL5A, KIR2DL5B, KIR2DP1, KIR2DS1, KIR2DS2, KIR2DS3, KIR2DS4, KIR2DS5, KIR3DL1,
KIR3DL2, KIR3DL3, KIR3DP1, KIR3DS1, KIRREL1, KISS1R, KLF9, KLHDC8B, KLHL12, KLHL32, KLHL41, KLHL7, KLHL8, KLK1, KLK13, KMT2E, KPNA2, KRT4, KRT85, KRTAP10-1, KRTAP10-10, KRTAP10-11, KRTAP10-12, KRTAP10-2, KRTAP10-3,
KRTAP10-4, KRTAP10-5, KRTAP10-6, KRTAP10-8, KRTAP10-9, KRTAP11-1, KRTCAP2, L3MBTL3, LACTB2, LAMB1, LAMC2, LAMP3, LARP4B, LARP6, LBX1, LCE3A, LCE3B, LCE3C, LCE3D, LCE3E, LCMT2, LDHA, LEPROT, LGALS3BP, LGI2,
LIFR, LIN7C, LINGO4, LIPA, LIPC, LMBR1, LMBR1L, LMNA, LMO2, LMOD2, LMTK2, LONRF1, LPCAT1, LPCAT4, LRCH3, LRIF1, LRP2, LRRC31, LRRC58, LRRCC1, LRRFIP1, LRTOMT, LSM14A, LSM6, LTBP2,
LUZP2, LYNX1, LYNX1-SLURP2, LYPLA2, LYPLAL1, MAB21L3, MAD2L1BP, MAEL, MAF1, MAK, MALT1, MANEA, MARVELD3, MASP1, MBNL3, MC1R, MCAM, MCMBP, MCOLN2, MDH1B, ME3, MEA1, MECOM, MED12L, MED21,
MED28, MEF2B, MEN1, MFAP3L, MFAP5, MGLL, MID1IP1, MINDY3, MIS18BP1, MITF, MLH3, MLLT1, MLLT10, MMP11, MMP13, MNDA, MNMIP1, MOB3A, MOG, MORN4, MPP1, MPZL2, MRFAP1, MRFAP1L1, MRGPRX2,
MRGPRX3, MRM3, MRPL33, MRPL35, MRPL4, MRPL43, MRPL57, MRPS24, MRPS35, MRPS6, MRTFB, MS4A2, MSMO1, MSR1, MT-ATP8, MT-CO1, MT-CO2, MT-CYB, MT-ND2, MT-ND4, MT-ND4L, MT1X, MT2A, MTARC1, MTERF1,
MTFR1, MTHFS, MTRR, MTURN, MUC15, MUC2, MUC6, MUS81, MXI1, MXRA7, MYG1, MYH10, MYH4, MYL1, MYL6, MYO3B, MYO5B, MYT1, NACC2, NAMPT, NAP1L1, NAP1L3, NARS1, NARS2, NAT1,
NAT2, NCALD, NCOA7, NDUFS1, NEB, NECAB1, NEFH, NEO1, NETO2, NEUROD6, NEXN, NFAT5, NFIL3, NFS1, NGFR, NGLY1, NHERF4, NHLH1, NHS, NIBAN3, NIPSNAP2, NIPSNAP3A, NIPSNAP3B, NNT, NOLC1,
NOP56, NOPCHAP1, NPFFR2, NPSR1, NR0B1, NR1I3, NR4A1, NSD1, NSUN7, NT5C2, NT5DC2, NTS, NUCLEOLIN, NUDT2, NUP62, NXF2, NXF2B, OASL, OAZ2, OBSCN, ODAD4, ODF2L, OGN, OIP5, OIT3,
OLFM3, OOSP2, OR10A6, OR13C8, OR1D2, OR1D4, OR1D5, OR1N2, OR1S1, OR1S2, OR2AG1, OR2AG2, OR2AJ1, OR2M2, OR2M3, OR2M5, OR2M7, OR2T6, OR4D5, OR4K15, OR4N5, OR52K1, OR52K2, OR52R1, OR5K1,
OR5K2, OR5K4, OR5V1, OR6C65, OR6X1, ORC2, ORC6, ORMDL1, OSBPL6, OSCP1, OXCT1, OXSR1, PABPC5, PACSIN2, PAF1, PAFAH1B3, PAG1, PAIP1, PAIP2, PALM, PANK3, PARP14, PAWR, PAX4, PAX5,
PAXIP1, PBDC1, PBX1, PBXIP1, PCDH11X, PCDH11Y, PCDH7, PCDHA5, PCGF6, PCIF1, PCM1, PCNX2, PCNX4, PCP4, PCTP, PCYT2, PDCD6IP, PDCL2, PDE10A, PDE11A, PDE3B, PDGFC, PDZRN4, PGRMC1, PHB1,
PHF1, PHF3, PHF8, PHKB, PHYHD1, PI15, PIAS2, PIEZO2, PIGA, PIGR, PIK3R1, PIWIL4, PKD1L3, PKLR, PKN3, PLAC8, PLCE1, PLCL1, PLD5, PLEKHG2, PLEKHS1, PLS1, PLSCR4, PLXDC2, PMM2,
PMP22, PNMA3, PNRC1, POC1B, POFUT2, POGLUT2, POGLUT3, POLA1, POLE, POR, PPAT, PPCDC, PPFIA2, PPIB, PPIL4, PPM1A, PPM1B, PPM1K, PPP1CB, PPP1R12B, PPP1R15B, PPP1R17, PPP2R2B, PPP2R3B, PPP4R3A,
PPP4R3C, PQBP1, PRDX3, PREPL, PRIM1, PRKAB1, PRKAR1B, PRKCA, PRKCI, PRKN, PRL, PRMT2, PRPF38A, PRPF40A, PRPSAP2, PRXL2A, PSIP1, PSMD10, PSMD12, PSMD14, PSMD7, PSME1, PTCD1, PTGER3, PTGES2,
PTH2R, PTMA, PTMS, PTPN11, PTPN6, PTPRC, PTPRO, PTPRZ1, PUS3, PYCR3, PYHIN1, QRFPR, QTGAL, RAB11FIP5, RAB20, RAB21, RAB22A, RAB23, RAB40A, RAB40AL, RAB40B, RAB4A, RAB5C, RAD23B, RAD51C,
RALGAPA2, RALGAPB, RALGPS2, RAPGEF2, RASA2, RASEF, RASGRP1, RASIP1, RASL12, RASSF8, RB1, RBAK, RBKS, RBL1, RBM15, RBM15B, RBP4, RBPJ, RC3H2, RCAN2, RD3, RDH11, REEP1, REEP3, REG1A,
REG1B, RFC4, RFTN1, RFWD3, RFXAP, RGN, RGS20, RGS9BP, RHCE, RHD, RHOBTB3, RHOT2, RIC8B, RIF1, RIMKLB, RIN1, RIOK3, RIPOR2, RND1, RND3, RNF111, RNF144B, RNF213, RNF217, RNF220,
RNF25, RNF32, RNF34, RNF39, RNLS, ROPN1, ROPN1B, RPA2, RPL12, RPL19, RPL24, RPL26, RPL26L1, RPLP2, RPP38, RPS19, RPS6, RPS6KA3, RREB1, RSPH3, RTEL1, RTF2, RTN3, RTN4IP1, RUBCNL,
RUFY1, RUNX2, S100PBP, SACK1D, SBNO2, SCAPER, SCARA3, SCG3, SCGB1A1, SCGB1C1, SCGB1C2, SCGB3A2, SCN7A, SCNM1, SCNN1G, SCRN3, SDHB, SEC14L1, SEC16A, SEC23IP, SEC24A, SEC31B, SEC61A2, SEMG1, SEMG2,
SERINC2, SERPINA7, SERPINA9, SF3B3, SFPQ, SGO2, SGPP1, SH3RF1, SH3YL1, SHANK2, SHC1, SHD, SHLD2, SIRAL1, SIRPB1, SIRPG, SIX1, SIX2, SKA1, SKIC3, SKP2, SLC12A3, SLC12A6, SLC12A8, SLC13A5,
SLC17A2, SLC19A2, SLC1A4, SLC1A5, SLC22A1, SLC22A17, SLC22A2, SLC24A1, SLC25A11, SLC25A2, SLC25A28, SLC25A3, SLC25A31, SLC25A43, SLC25A45, SLC25A46, SLC2A12, SLC2A14, SLC2A3, SLC2A4, SLC33A2, SLC35A2, SLC35A3, SLC35A5, SLC36A2,
SLC36A4, SLC41A2, SLC43A3, SLC49A4, SLC5A12, SLC5A6, SLC6A16, SLC8A1, SLC8A3, SLCO1B1, SLCO1B3, SLCO1B7, SLCO1C1, SLFNL1, SLIT1, SLIT2, SLITRK2, SLITRK6, SMC1B, SMC2, SMNDC1, SMPD3, SMR3B, SMYD2, SNAP23,
SNAP25, SNIP1, SNRPN, SNURF, SNX10, SNX16, SNX2, SNX6, SOHLH2, SORBS2, SOX6, SOX8, SP4, SPAG11A, SPAG11B, SPAM1, SPARCL1, SPAST, SPATA25, SPATA32, SPCS1, SPDYE4, SPEM1, SPIN1, SPOCK3,
SPRTN, SPTLC1, SQLE, SRF, SRGAP2, SRPRB, SRRM2, SRSF11, SRSF5, SRSF6, SSB, SSH1, SSU72, SSX1, SSX2, SSX2B, SSX3, SSX4, SSX4B, SSX5, SSX6P, SSX7, SSX8P, SSX9P, ST13,
ST13P4, ST13P5, ST6GALNAC2, STAB2, STAC3, STAMBPL1, STAT5A, STAU2, STEAP4, STEEP1, STRN3, STXBP5, STYK1, STYX, SUN1, SUPT20H, SUV39H2, SYCP1, SYDE2, SYNC, SYNE2, SYT14, SYTL3, TAB2, TACO1,
TAF13, TAFA2, TAMM41, TAOK2, TAP2, TARS3, TAS2R4, TASL, TATDN2, TBC1D10B, TBC1D13, TBC1D8B, TBCA, TBK1, TBX22, TBX3, TBXAS1, TCAP, TCEANC2, TCF25, TCF4, TCF7L2, TCTN3, TENM1, TENM4,
TERB2, TET2, TEX101, TFAP4, TFEC, TFRC, TGFBR2, TGIF2, TGM3, TGM4, TH, THAP2, THBS4, THEMIS, THOC3, THOC5, THRAP3, THY1, TIAM1, TIGAR, TIMM10B, TIMM8B, TIPE2, TKTL1, TLK2,
TMBIM4, TMC7, TMEM140, TMEM151A, TMEM154, TMEM217, TMEM217B, TMEM263, TMEM267, TMEM270, TMEM33, TMEM50A, TMEM52B, TMEM65, TMEM68, TMEM74, TMEM97, TMEM98, TMPRSS13, TMPRSS2, TNFAIP3, TNFRSF17, TNFRSF1A, TNIP3, TNNT3,
TNRC6B, TOGARAM1, TOM1L1, TOMT, TOPORS, TP53I11, TPBG, TPD52, TPH2, TPO, TPP1, TPRG1L, TPT1, TPT1P8, TRAF1, TRAPPC3, TRIM21, TRIM28, TRIM43, TRIM43B, TRIM49, TRIM49B, TRIM49C, TRIM49D1, TRIM49D2,
TRIM51, TRIM51G, TRIM61, TRIM64, TRIM64B, TRIM64C, TRIM77, TRMT11, TRMT13, TRMT5, TRPV1, TSLIG3C, TSPAN31, TTBK1, TTC14, TTC27, TTC39A, TTC7A, TTN, TUBB1, TUT4, TXNDC15, TYRP1, UBA1, UBAC1,
UBALD2, UBAP1, UBE2G1, UBE2J1, UBE3B, UBLCP1, UBQLN1, UEVLD, UGT2A3, UGT2B10, UGT2B11, UGT2B15, UGT2B17, UGT2B28, UGT2B4, UGT2B7, UGT3A1, UGT3A2, ULBP1, ULBP2, ULBP3, UMODL1, UNC50, UPF2, UPRT,
USH1G, USP15, USP18, USP2, USP24, USP29, USP41P, USP7, USP9X, VAMP3, VEZF1, VIPAS39, VIRMA, VKORC1, VPS13B, VPS45, VRK1, VSIG2, VSNL1, VSTM2L, VWA2, WASF1, WASHC5, WDFY1, WDFY3,
WDR20, WDR27, WDR7, WDR72, WFDC1, WHRN, WNT5B, XK, XKR6, XPOT, XRCC4, XRCC5, YBX2, YBX3, YES1, YOD1, ZBTB2, ZBTB21, ZBTB33, ZBTB34, ZC3H11A, ZC3H11B, ZC3H12A, ZC3HAV1L, ZC3HC1,
ZCCHC4, ZCCHC8, ZDHHC13, ZDHHC14, ZDHHC7, ZFYVE9, ZKSCAN3, ZKSCAN4, ZMAT1, ZMYND10, ZMYND11, ZMYND12, ZNF107, ZNF117, ZNF182, ZNF208, ZNF217, ZNF235, ZNF263, ZNF287, ZNF3, ZNF318, ZNF383, ZNF395, ZNF407,
ZNF420, ZNF451, ZNF471, ZNF486, ZNF490, ZNF493, ZNF506, ZNF566, ZNF585A, ZNF585B, ZNF595, ZNF600, ZNF605, ZNF638, ZNF644, ZNF655, ZNF670, ZNF672, ZNF679, ZNF7, ZNF703, ZNF708, ZNF716, ZNF718, ZNF722,
ZNF726, ZNF728, ZNF729, ZNF732, ZNF735, ZNF880, ZNF90, ZNF91, ZNF99, ZNHIT1, ZSCAN12, ZSWIM5, ZWILCH
